# Alexander disease

Organism: Rattus norvegicus
Source: Rat Genome Database disease ontology annotations
Evidence codes: ISO sequence orthology; ISS sequence or structural similarity

A leukodystrophy that is characterized by the destruction of white matter and the formation of Rosenthal fibers consisting of abnormal clumps of protein that accumulate in astrocytes.

Genes annotated directly (1):
- Gfap (glial fibrillary acidic protein): ISO from OMIM; ISO from ClinVar PMID:11138011; ISO from CTD PMID:31484723; 1 more

Identifier: DOID:4252
Synonyms: Alexander's disease; Alexanders disease; Alexanders Leukodystrophy; ALXDRD; Demyelinogenic Leukodystrophy; dysmyelinogenic leukodystrophy
Parent terms: is a autosomal dominant disease; is a leukodystrophy; is a Nervous System Heredodegenerative Disorders
